Relations of Homo sapiens CANX in MSigDB transcription factor motif sets, through Pathway Commons

CANX has its expression controlled by ARNT; ESRRA; ETS1; ETS2; ETV7; GABPA; GABPB2; KAT2B; MYB; MYC; NFE2L2; PAX3; SP1; SREBF1; TCF3; VSX1.